Organism: Homo sapiens
Source: Gene Ontology annotations
Aspect: biological process
Evidence codes: ISS sequence or structural similarity

Genes annotated directly (1):
- MIR132 (microRNA 132): involved in, ISS

GO term: negative regulation of cellular response to oxidative stress
Any process that stops, prevents or reduces the frequency, rate or extent of cellular response to oxidative stress.
Identifier: GO:1900408
Synonyms: down regulation of cellular response to oxidative stress; down-regulation of cellular response to oxidative stress; downregulation of cellular response to oxidative stress
Parent terms: is a negative regulation of cellular process; is a regulation of cellular response to oxidative stress; is a negative regulation of response to oxidative stress
Regulates: negatively regulates cellular response to oxidative stress
